Gene list: posterior head segmentation (GO:0035289)
Species: Drosophila melanogaster
Database: FlyEnrichr library GO Biological Process 2018
Set type: genes annotated to a Gene Ontology biological process

Genes (14):
- gt (giant)
- jing (jing)
- eve (even skipped)
- gcm (glial cells missing)
- pb (proboscipedia)
- hb (hunchback)
- ftz (fushi tarazu)
- btd (buttonhead)
- apt (apontic)
- hry (hairy)
- kn (knot)
- Dfd (Deformed)
- en (engrailed)
- hh (hedgehog)
